# RP11-473I1.9

Organism: Homo sapiens
Source: miEAA, NPInter mature

microRNAs (16):
- hsa-miR-106a-3p
- hsa-miR-132-3p
- hsa-miR-144-3p
- hsa-miR-212-5p
- hsa-miR-219a-5p
- hsa-miR-221-3p
- hsa-miR-323a-3p
- hsa-miR-340-5p
- hsa-miR-382-5p
- hsa-miR-410-3p
- hsa-miR-493-5p
- hsa-miR-520b-3p
- hsa-miR-520c-3p
- hsa-miR-520f-3p
- hsa-miR-532-3p
- hsa-miR-582-3p
